Organism: Homo sapiens
Source: DSigDB
Evidence: approved drug, PubChem bioassay activity

Targets (4):
- CYP2C9 (cytochrome P450 family 2 subfamily C member 9)
- CYP3A4 (cytochrome P450 family 3 subfamily A member 4)
- CYP2C19 (cytochrome P450 family 2 subfamily C member 19)
- CYP1A2 (cytochrome P450 family 1 subfamily A member 2)

Compound: Arkitropin
